GO term: plasma membrane bounded cell projection
Species: Homo sapiens
Database: Gene Ontology annotations
Description: A prolongation or process extending from a cell and that is bounded by plasma membrane, e.g. a cilium, lamellipodium, or axon.
Identifier: GO:0120025
Parent terms: is a cell projection
Child terms with annotated genes: ruffle (191); uropod (15); cilium (888); lamellipodium (212); pseudopodium (17); cell projection membrane (389); bleb (9); muscle cell projection (3); neuron projection (1315); microspike (3); macropinocytic cup (1); glial cell projection (36); podocyte foot (2); actin-based cell projection (268)
Aspect: cellular component
Further genes annotated only to more specific terms: 2377
Evidence codes: IDA direct assay; IEA electronic annotation

Genes annotated directly (2):
- PDPK1 (3-phosphoinositide dependent protein kinase 1): located in, IDA PMID:22454520
- PLCG1 (phospholipase C gamma 1): located in, IDA PMID:22454520

Genes annotated directly: located in, IEA (24):
- SPTBN5 (spectrin beta, non-erythrocytic 5)
- HDAC6 (histone deacetylase 6)
- USH1G (USH1 protein network component sans)
- PDZD7 (PDZ domain containing 7)
- IQGAP2 (IQ motif containing GTPase activating protein 2)
- MYO1C (myosin IC)
- MYO15B (myosin XVB)
- ANKS4B (ankyrin repeat and sterile alpha motif domain containing 4B)
- IQGAP1 (IQ motif containing GTPase activating protein 1)
- PPP1R9A (protein phosphatase 1 regulatory subunit 9A)
- PLXND1 (plexin D1)
- PPP1R9B (protein phosphatase 1 regulatory subunit 9B)
- APC (APC regulator of Wnt signaling pathway)
- MYO1A (myosin IA)
- VAMP7 (vesicle associated membrane protein 7)
- SPEF1 (sperm flagellar and cilia associated 1)
- APC2 (APC regulator of Wnt signaling pathway 2)
- KIF9 (kinesin family member 9)
- INPP5E (inositol polyphosphate-5-phosphatase E)
- ATXN10 (ataxin 10)
- IFT46 (intraflagellar transport 46)
- STX3 (syntaxin 3)
- TNS1 (tensin 1)
- INPP5J (inositol polyphosphate-5-phosphatase J)
